Organism: Candida dubliniensis CD36
Source: Gene Ontology annotations
Aspect: biological process
Evidence codes: IEA electronic annotation

Genes annotated directly (1):
- CYC1 (cytochrome c): acts upstream of or within, IEA

Further genes annotated to more specific terms (7):
CD36_08120, CD36_27600, CD36_63395, CD36_64885, CD36_73570, CD36_81460, COX13

GO term: mitochondrial ATP synthesis coupled electron transport
The transfer of electrons through a series of electron donors and acceptors, generating energy that is ultimately used for synthesis of ATP, as it occurs in the mitochondrial inner membrane or chloroplast thylakoid membrane.
Identifier: GO:0042775
Parent terms: is a ATP synthesis coupled electron transport
Child terms with annotated genes: mitochondrial electron transport, NADH to ubiquinone (2); mitochondrial electron transport, cytochrome c to oxygen (5)
